# GO0030579 ubiquitin dependent smad protein catabolic process

Organism: Mus musculus
Source: miEAA, miRWalk GO mature

microRNAs (3):
- mmu-miR-15a-5p
- mmu-miR-19b-3p
- mmu-miR-340-5p
